GO term: mRNA N6-methyladenosine dioxygenase activity
Species: Canis lupus familiaris
Database: Gene Ontology annotations
Description: Catalysis of the oxidative demethylation of N6-methyladenosine RNA, with concomitant decarboxylation of 2-oxoglutarate and releases oxidized methyl group on N6-methyladenosine as formaldehyde.
Identifier: GO:1990931
Synonyms: mRNA N(6)-methyladenine demethylase; mRNA N(6)-methyladenosine dioxygenase activity
Parent terms: is a oxidative RNA demethylase activity
Aspect: molecular function
Evidence codes: IBA biological aspect of ancestor; IEA electronic annotation; ISS sequence or structural similarity

Genes annotated directly (4):
- ALKBH5 (alkB homolog 5, RNA demethylase): enables, IEA; IBA
- FTO (FTO alpha-ketoglutarate dependent dioxygenase): enables, IEA; ISS; IBA
- METTL3 (methyltransferase 3, N6-adenosine-methyltransferase complex catalytic subunit): contributes to, IEA
- METTL4 (methyltransferase 4, N6-adenosine): contributes to, IEA
